autosomal dominant intellectual developmental disorder 60 with seizures
Rattus norvegicus, Alliance of Genome Resources disease annotations

An autosomal dominant intellectual developmental disorder characterized by global developmental delay apparent in infancy, followed by onset of seizures in the first years of life that has material basis in heterozygous mutation in the AP2M1 gene on chromosome 3q27.

Identifier: DOID:0061050
Synonyms: autosomal dominant intellectual developmental disorder 60; autosomal dominant mental retardation 60; autosomal dominant mental retardation 60 with seizures; intellectual developmental disorder 60 with seizures; MRD60
Parent terms: is a autosomal dominant intellectual developmental disorder; is a epilepsy
Evidence codes: IEA electronic annotation

Associated genes (1):
- Ap2m1 (adaptor related protein complex 2 subunit mu 1): implicated via orthology, IEA based on AP2M1 (Hsa)
